Organism: Sus scrofa
Source: Gene Ontology annotations
Aspect: biological process
Evidence codes: IBA biological aspect of ancestor

Genes annotated directly (2):
- MAOA (monoamine oxidase A): involved in, IBA
- MAOB (monoamine oxidase B): involved in, IBA

GO term: phenylethylamine catabolic process
The chemical reactions and pathways resulting in the breakdown of phenylethylamine, an amine with pharmacological properties similar to those of amphetamine, occurs naturally as a neurotransmitter in the brain, and is present in chocolate and oil of bitter almonds.
Identifier: GO:0019607
Synonyms: phenylethylamine breakdown; phenylethylamine catabolism; phenylethylamine degradation
Parent terms: is a biogenic amine catabolic process; is a phenylethylamine metabolic process; is a primary amino compound catabolic process
